Organism: Caenorhabditis elegans
Source: WormBase anatomy annotations

Genes expressed here (22):
- ace-3 (Carboxylic ester hydrolase): WBPaper00049020
- ace-4 (Carboxylic ester hydrolase): WBPaper00049020
- acr-2 (Acetylcholine receptor subunit beta-type acr-2): WBPaper00060815
- bas-1 (Aromatic-L-amino-acid decarboxylase): uncertain, WBPaper00060815
- ceh-31 (Homeobox protein ceh-31): WBPaper00060123 | enriched, WBPaper00065841
- cho-1 (High-affinity choline transporter 1): WBPaper00049020 | enriched, WBPaper00065841
- coel-1 (Tubulin-specific chaperone cofactor E-like protein): WBPaper00044287
- exc-7 (RRM domain-containing protein): WBPaper00058767
- flp-3 (TPLGTMRF-amide): WBPaper00003889
- glr-4 (GLutamate Receptor family (AMPA)): WBPaper00060815 | enriched, WBPaper00065841
- glr-5 (GLutamate Receptor family (AMPA)): WBPaper00004567 | enriched, WBPaper00065841
- glr-8 (Ionotropic glutamate receptor L-glutamate and glycine-binding domain-containing protein): WBPaper00004567; WBPaper00060815 | enriched, WBPaper00065841
- lgc-38 (Gamma-aminobutyric acid receptor subunit beta): WBPaper00050266 | enriched, WBPaper00065841
- nlg-1 (Carboxylesterase type B domain-containing protein;Neuroligin-1): WBPaper00035615; WBPaper00038444
- pdf-1 (Pigment dispersing factor homolog pdf-1): WBPaper00060815
- sox-2 (HMG box domain-containing protein;Transcription factor sox-2): WBPaper00047042; WBPaper00048517 | enriched, WBPaper00065841
- sre-22 (Serpentine Receptor, class E (Epsilon)): WBPaper00053510
- sre-4 (Serpentine Receptor, class E (Epsilon)): WBPaper00053510
- sri-1 (Serpentine Receptor, class H): WBPaper00053510; WBPaper00060815
- srv-27 (G-protein coupled receptors family 1 profile domain-containing protein): WBPaper00053510
- unc-17 (Vesicular acetylcholine transporter unc-17): WBPaper00049020; WBPaper00060815 | enriched, WBPaper00065841
- unc-86 (Transcription factor unc-86): WBPaper00001357; WBPaper00060123; WBPaper00060815 | enriched, WBPaper00065841

Genes expressed here: WBPaper00034741 (6):
inx-12, inx-3, inx-6, inx-7, inx-9, unc-9

Genes expressed here: WBPaper00060123 (14):
ceh-100, ceh-21, ceh-30, ceh-38, ceh-39, ceh-41, ceh-43, ceh-44, ceh-48, ceh-58, ceh-74, ceh-82, ceh-88, ceh-89

Genes expressed here: enriched, WBPaper00065841 (191):
abts-1 acc-4 acr-18 acr-19 acr-5 agr-1 AH9.6 arrd-17 B0198.3 B0252.5 bam-2 best-9 brc-2 C01C4.3 C03B1.2 C04C3.6 C05G5.5 C06E4.2 C06E7.2 C08F1.8 C09G1.4 C10C6.12 C14A11.2 C14A11.5 C14F11.7
C30A5.16 C30A5.4 C30B5.6 C31H2.14 C31H5.7 C33B4.4 C37A5.11 C40H5.2 C44H4.6 C50D2.6 C51E3.10 C54D10.5 cal-1 cam-1 cfi-1 cfz-2 cha-1 clc-7 cle-1 col-163 col-99 cutl-15 cutl-22 cyp-23A1 cysl-1
D2007.2 daf-37 dbn-1 DH11.5 dmsr-2 dmsr-6 dop-5 E01G4.5 E01G4.7 egl-26 F13E9.11 F14B6.2 F23C8.13 F26F2.10 F28E10.1 F31B12.3 F35C8.9 F38B6.2 F46C5.2 F46C5.4 F46C5.7 F57B1.5 F58A3.4 fbxa-24 fbxc-41
flp-15 flp-32 fmi-1 fmil-1 frpr-15 frpr-19 gbb-2 gfrl-1 glb-29 gnrr-5 grl-8 grl-9 H01G02.3 H35N09.1 hlh-8 hot-9 igcm-4 iglr-3 jkk-1 K07F5.8 K10D6.4 kal-1 kcnl-2 kin-4 ksr-1
lgc-10 lgc-39 lgc-40 lgc-46 lgc-57 lgc-58 lgc-9 lin-18 lin-25 linc-165 lrch-1 lron-11 lron-5 lst-5 M03F8.6 M7.12 M7.8 madd-4 mapk-15 mihp-1 mtcl-1 nca-2 ncx-4 nep-1 neto-1
nhr-138 nhr-186 nlp-1 nlp-11 nlp-35 nlp-47 nlp-88 npr-15 npr-18 npr-19 npr-2 npr-22 npr-28 npr-3 npr-6 nspg-4 nssp-50 pes-4 pfut-1 picc-1 pkc-2 plc-1 ptl-1 R05G6.10 R13H4.5
ser-1 ser-5 ser-6 shw-3 smd-1 sng-1 sol-1 sprr-2 srab-4 srsy-2 T05E7.4 T10B10.4 T10H10.2 T19C4.5 T25B9.3 tag-180 try-3 twk-13 twk-29 ugt-50 unc-105 unc-58 vab-3 W03F9.4 W05B10.6
Y105E8A.1 Y119D3B.10 Y37E11AL.1 Y44A6D.5 Y44A6D.6 Y50D4B.1 Y52B11A.4 Y53F4B.12 Y53F4B.51 Y54G2A.16 ZC404.15 ZK1320.13 ZK185.2 ZK742.6 ZK757.2 ZK816.1

Structure: URBL
Neuron, presynaptic in ring, ending in head
Identifier: WBbt:0004932
Parent terms: is a head neuron; is a URB; part of anterior ganglion (post)
